3-mercaptopyruvate sulfurtransferase activity
Pseudomonas aeruginosa PAO1, Gene Ontology annotations

Catalysis of the reaction: 2-oxo-3-sulfanylpropanoate + [thioredoxin]-dithiol = [thioredoxin]-disulfide + hydrogen sulfide + pyruvate + H+. Note that 2-oxo-3-sulfanylpropanoate is also known as 3-mercaptopyruvate.

Identifier: GO:0016784
Synonyms: 3-mercaptopyruvate sulphurtransferase activity; mercaptopyruvate sulfurtransferase activity
Parent terms: is a sulfurtransferase activity
Aspect: molecular function
Evidence codes: IEA electronic annotation; ISS sequence or structural similarity

Genes annotated directly (1):
- PA1292 (3-mercaptopyruvate sulfurtransferase): enables, IEA; ISS
